Organism: Homo sapiens
Source: Enrichr library Enrichr Users Contributed Lists 2020
Set type: gene lists contributed by users
Resource: https://maayanlab.cloud/Enrichr

Genes (51):
- ACOX1 (acyl-CoA oxidase 1)
- ANXA6 (annexin A6)
- ANXA7 (annexin A7)
- ARPP19 (cAMP regulated phosphoprotein 19)
- ATP6AP1 (ATPase H+ transporting accessory protein 1)
- CALR (calreticulin)
- CALU (calumenin)
- CHMP1B (charged multivesicular body protein 1B)
- CHMP5 (charged multivesicular body protein 5)
- COPS5 (COP9 signalosome subunit 5)
- DBN1 (drebrin 1)
- DHX15 (DEAH-box helicase 15)
- DYNC1LI1 (dynein cytoplasmic 1 light intermediate chain 1)
- EIF3H (eukaryotic translation initiation factor 3 subunit H)
- EIF3L (eukaryotic translation initiation factor 3 subunit L)
- ETF1 (eukaryotic translation termination factor 1)
- GLO1 (glyoxalase I)
- GLRX3 (glutaredoxin 3)
- HDAC1 (histone deacetylase 1)
- HDAC2 (histone deacetylase 2)
- HMGB1 (high mobility group box 1)
- HMGB2 (high mobility group box 2)
- HMGN1 (high mobility group nucleosome binding domain 1)
- ICAM1 (intercellular adhesion molecule 1)
- LGALS3 (galectin 3)
- MARCKS (myristoylated alanine rich protein kinase C substrate)
- MARCKSL1 (MARCKS like 1)
- MRPS30 (mitochondrial ribosomal protein S30)
- MSN (moesin)
- MVP (major vault protein)
- NDUFS4 (NADH:ubiquinone oxidoreductase subunit S4)
- NLN (neurolysin)
- PEX14 (peroxisomal biogenesis factor 14)
- PFDN5 (prefoldin subunit 5)
- PLD3 (phospholipase D family member 3)
- PLXNB2 (plexin B2)
- PRPF40A (pre-mRNA processing factor 40A)
- PSMB1 (proteasome 20S subunit beta 1)
- PSMC1 (proteasome 26S subunit, ATPase 1)
- REEP5 (receptor accessory protein 5)
- RHOG (ras homolog family member G)
- SF3B3 (splicing factor 3b subunit 3)
- SLC25A12 (solute carrier family 25 member 12)
- SLC25A25 (solute carrier family 25 member 25)
- SNAP23 (synaptosome associated protein 23)
- SOD2 (superoxide dismutase 2)
- STAT1 (signal transducer and activator of transcription 1)
- TSNAX (translin associated factor X)
- TSPO (translocator protein)
- U2AF2 (U2 small nuclear RNA auxiliary factor 2)
- UMPS (uridine monophosphate synthetase)

Gene list: THP-MVs Sil CvsCL down-sig
